Organism: Canis lupus familiaris
Source: Gene Ontology annotations
Aspect: molecular function
Evidence codes: IBA biological aspect of ancestor; IEA electronic annotation

Genes annotated directly (1):
- SLC35B4 (solute carrier family 35 member B4): enables, IBA; IEA

GO term: UDP-xylose transmembrane transporter activity
Enables the transfer of UDP-xylose from one side of a membrane to the other. UDP-xylose is a substance composed of xylose in glycosidic linkage with uridine diphosphate.
Identifier: GO:0005464
Parent terms: is a pyrimidine nucleotide-sugar transmembrane transporter activity
